Disease: hypochromic microcytic anemia
Species: Danio rerio
Database: Alliance of Genome Resources disease annotations
Description: A microcytic anemia characterized by paler than normal blood cells.
Identifier: DOID:0050642
Parent terms: is a microcytic anemia; is a hypochromic anemia
Child terms with annotated genes: sideroblastic anemia 1 (1); iron deficiency anemia (39)
Evidence codes: IEA electronic annotation

Associated genes (2):
- tnfa (tumor necrosis factor a (TNF superfamily, member 2)): implicated via orthology, IEA based on TNF (Hsa)
- tnfb (tumor necrosis factor b (TNF superfamily, member 2)): implicated via orthology, IEA based on TNF (Hsa)

Further genes annotated to more specific terms (38):
- gpx1b (glutathione peroxidase 1b)
- hp (haptoglobin)
- slc40a1 (solute carrier family 40 member 1)
- mhc1zda (major histocompatibility complex class I ZDA)
- slc4a1b (solute carrier family 4 member 1b (Diego blood group))
- crp4 (C-reactive protein 4)
- slc11a2 (solute carrier family 11 member 2)
- crp3 (C-reactive protein 3)
- mhc1zba (major histocompatibility complex class I ZBA)
- pon1 (paraoxonase 1)
- crp7 (C-reactive protein 7)
- hamp (hepcidin antimicrobial peptide)
- slc4a1a (solute carrier family 4 member 1a (Diego blood group))
- kat5a (lysine acetyltransferase 5a)
- appb (amyloid beta precursor protein b)
- tfa (transferrin-a)
- mhc1uma (major histocompatibility complex class I UMA)
- alas2 (5'-aminolevulinate synthase 2)
- il6 (interleukin 6 (interferon, beta 2))
- tfr1a (transferrin receptor 1a)
- apcs (amyloid P component, serum)
- mhc1uba (major histocompatibility complex class I UBA)
- mhc1zea (major histocompatibility complex class I ZEA)
- gsr (glutathione-disulfide reductase)
- mhc1zca (major histocompatibility complex class I ZCA)
- itga2.3 (integrin, alpha 2 (CD49B, alpha 2 subunit of VLA-2 receptor), tandem duplicate 3)
- c1qa (complement C1q A chain)
- atp7a (ATPase copper transporting alpha)
- mhc1zfa (major histocompatibility complex class I ZFA)
- zgc:194981 (zgc:194981)
- crp6 (C-reactive protein 6)
- mhc1zja (major histocompatibility complex class I ZJA)
- tfr1b (transferrin receptor 1b)
- itga2.2 (integrin subunit alpha 2, tandem duplicate 2)
- gpx1a (glutathione peroxidase 1a)
- mb (myoglobin)
- appa (amyloid beta precursor protein a)
- kat5b (lysine acetyltransferase 5b)
